# Primary bile acid biosynthesis

Organism: Danio rerio
Source: FishEnrichr library KEGG 2019
Set type: genes taking part in a curated pathway

Genes (21):
ch25hl2, acot8, cyp7a1, amacr, cyp46a1.3, scp2a, ch25hl1.1, cyp27a1.2, cyp46a1.4, hsd17b4, cyp46a1.5, cyp46a1.1, cyp39a1, cyp8b1.1, hsd3b7, cyp27a3, ch25hl1.2, cyp27a1.4, ch25h, cyp46a1.2, cyp7b1
